# Breast_Liu07_186genes

Organism: Homo sapiens
Source: GeneSigDB
Tissue: Breast
Study organism: Human
Platform: Affymetrix human genome U133 (HG-U133A and HG-133B)
Source paper: PMID 17229949, TableS41

Supplementary Table 4: Gene Annotation of the ?invasiveness? gene signature

Genes (181):
NEBL ANKRD13C PLP2 MLF1 NOL8 SNRNP25 GTF3C3 NUAK2 TUBB ABHD14B STAM GTPBP1 METTL2A DNAJC13 SRP54 HNMT XPR1 HS2ST1 FDCSP CD59 ERBB4 SLC38A9 QNG1 BLTP3A UBE2F
SWAP70 WFDC2 CDC123 BEX5 CEBPD AC008532.1 LYPD6B KIAA1217 MAST4 LARS1 KLF10 THAP2 RSRP1 WEE1 ACOT13 NUDT5 APLP2 MAPT N4BP2L1 PDE8A FAM241A PLAA SPATS2L STK39 GOLGA8A
ZDHHC2 ATP13A3 NDEL1 ETNK1 PSMA5 DNAJB1 CEP350 SCGN CCDC43 ECHDC2 DNMT3A VOPP1 MARCHF8 C7orf25 INTS2 RAB23 CCNY LDHA DCAF7 TICAM2 NAT10 AGPS CRYBG1 TOB2 SPIDR
COPB2 CRACR2B CYP4V2 CIRBP CXCL2 SSR1 IER5 PNKD LRP2 ICMT ATXN3 REEP5 ELL2 PAK2 KDELR3 DHRS4L2 TMEM101 SMG8 TMT1A RAD23B NUCKS1 MTREX LINC00205 ZYG11B MAPK14
TMC4 YAE1 LMBR1 MGP ARPC5 SNURF PREPL NSF EZR BCDIN3D MMP7 CNIH4 MTERF2 DBR1 SH3BGRL DESI2 IRF9 RETSAT AIMP2 DCUN1D4 BDH2 LTF CSNK2A1 NUP37 PRSS16
GABARAPL3 CHPT1 DUSP10 ALKBH1 INTS8 TYW5 FHIP2A PILRA ERN1 ELP4 MAFF PGK1 SGK3 DPF2 AMMECR1 FLNB RNF8 RP11-285F7.2 SNX6 GNPDA1 KLHL20 CNOT4 AIDA SLC44A1 LRPAP1
GOPC ARB2A FAM53C ZBTB20 ATIC GSK3B SLC25A25 FSD1L GORAB SFPQ CITED4 CASP8 ALG2 VTCN1 GAPDH SLC25A33 HSPA2 CLTC IRX3 ETS1 EIF4E2 CSTF1 TPD52 ETAA1 CRNDE
EMP1 SCNM1 STC2 SERTAD1 THUMPD3 BCL2
